GO term: GMP synthase (glutamine-hydrolyzing) activity
Species: Danio rerio
Database: Gene Ontology annotations
Description: Catalysis of the reaction: ATP + XMP + L-glutamine + H2O = AMP + diphosphate + GMP + L-glutamate + 2H+.
Identifier: GO:0003922
Parent terms: is a carbon-nitrogen ligase activity, with glutamine as amido-N-donor
Child terms with annotated genes: GMP synthase activity (1)
Aspect: molecular function
Evidence codes: IEA electronic annotation

Genes annotated directly (1):
- gmps (guanosine monophosphate synthase): enables, IEA
